Organism: Homo sapiens
Source: singleCellBase
Tissue: Pancreas

Markers, PMID 31699795 (2):
- MS4A2 (membrane spanning 4-domains A2)
- TPSB2 (tryptase beta 2)

Cell type: Mast cells, Pancreas
Papers: Single-Cell RNA Sequencing Reveals Stromal Evolution into LRRC15+ Myofibroblasts as a Determinant of Patient Response to Cancer Immunotherapy
